Disease: Candidiasis, Chronic Mucocutaneous
Species: Homo sapiens
Database: DisGeNET, all sources
UMLS: C0006845
Class: Disease or Syndrome

Score 0.3 or more (6):
IL17RC, STAT1, IL17F, IL17RA, TRAF3IP2, CLEC7A

Score 0.1 to 0.3 (11):
AIRE, STAT3, SP110, IL17A, CIITA, RFX5, RFXAP, RFXANK, EPG5, ZNF341, CARMIL2

Score below 0.1, mostly text-mined (14):
CARD9, NUDT11, IL22, IFNG, IL10, IL12RB1, STAT2, IL23A, CSF2, HPT, MAPK8, HDAC9, PTPN22, DOCK8
